# absent cochlear outer hair cells

Organism: Mus musculus (genes given as human orthologs)
Source: Harmonizome dataset MPO Gene-Phenotype Associations
Set type: phenotype
Association: gene-phenotype associations from phenotyping studies of knockout mice
Measurement: association by various assays depending on phenotype

absence of the columnar outer hair sensory cells of the organ of Corti (Mammalian Phenotype Ontology, MP_0004403)

Genes (8):
- COL11A1 (collagen type XI alpha 1 chain)
- TMPRSS3 (transmembrane serine protease 3)
- SLC12A7 (solute carrier family 12 member 7)
- LOC102723475 (potassium voltage-gated channel subfamily E regulatory subunit 1B)
- CLRN1 (clarin 1)
- ACAN (aggrecan)
- FGFR1 (fibroblast growth factor receptor 1)
- CYS1 (cystin 1)

Link: http://www.informatics.jax.org/searches/Phat.cgi?id=MP:0004403
